Organism: Mus musculus
Source: Gene Ontology annotations
Aspect: molecular function
Evidence codes: IBA biological aspect of ancestor; IDA direct assay; IEA electronic annotation; ISO sequence orthology

Genes annotated directly (2):
- Tph2: enables, IDA PMID:12511643; IEA; IBA; ISO
- Tph1: enables, IDA PMID:2110547; IEA; IBA; ISO

GO term: tryptophan 5-monooxygenase activity
Catalysis of the reaction: L-tryptophan + tetrahydrobiopterin + O2 = 5-hydroxy-L-tryptophan + 4-alpha-hydroxytetrahydrobiopterin + H2O.
Identifier: GO:0004510
Synonyms: L-tryptophan hydroxylase activity
Parent terms: is a oxidoreductase activity, acting on paired donors, with incorporation or reduction of molecular oxygen, reduced pteridine as one donor, and incorporation of one atom of oxygen
